GO term: monoubiquitinated protein deubiquitination
Species: Rattus norvegicus
Database: Gene Ontology annotations
Description: The removal of the ubiquitin group from a monoubiquitinated protein.
Identifier: GO:0035520
Synonyms: monoubiquitinated protein deubiquitinylation; monoubiquitinated protein deubiquitylation
Parent terms: is a protein deubiquitination
Aspect: biological process
Evidence codes: IEA electronic annotation; ISO sequence orthology; ISS sequence or structural similarity

Genes annotated directly (9):
- Atxn3 (ataxin 3): involved in, ISS; ISO
- Bap1 (BRCA1 associated deubiquitinase 1): involved in, ISS; IEA; ISO
- Usp1 (ubiquitin specific peptidase 1): involved in, ISS; IEA; ISO
- Usp10 (ubiquitin specific peptidase 10): involved in, ISO
- Usp15 (ubiquitin specific peptidase 15): involved in, ISS; ISO
- Usp16 (ubiquitin specific peptidase 16): involved in, ISS; IEA; ISO
- Usp47 (ubiquitin specific peptidase 47): involved in, IEA; ISO
- Usp7 (ubiquitin specific peptidase 7): acts upstream of or within, ISO
- Usp9x (ubiquitin specific peptidase 9, X-linked): involved in, IEA; ISO
